HOXB5 (homeobox B5)
Homo sapiens, ChEA3, GTEx co-expression library

Content: the 300 genes whose expression follows the factor's most closely across GTEx samples

Co-expressed genes (300):
HOXB6, HOXB9, HOXB7, CDX2, CDX1, PRR15, NHERF4, LRRC19, LGALS4, CDH17, PPP1R14D, HOXB3, GPA33, MTMR11, ISX, PHGR1, IHH, RXFP4, EPS8L3, SATB2-AS1, URAD, ATOH1, HOXA-AS3, HEPACAM2, NXPE4,
NXPE1, NOX1, LINC02441, HSD11B2, TSPAN8, HOXB-AS3, SELENBP1, EPCAM, USH1C, CDKN2B-AS1, SLC26A2, ANKRD40CL, MISP, BAIAP2L2, BEST4, GUCY2C, COXFA4L3, DQX1, HHLA2, CLRN3, PYY, ETHE1, ZG16, MYO7B, CDC42EP5,
PIGR, CHST5, UGT2B17, AGR3, CASP6, VIL1, KRT20, SATB2, AOC1, TSPAN1, NXPE2, CLDN3, ST6GALNAC1, CLCA1, ENTPD8, TPSG1, HTR3E, SACK1E, TUBAL3, FABP1, GPR35, HOXA6, B4GALNT2, CASP7, TRPM4,
HEPH, LINC02313, SLC44A4, EPHB2, GAL3ST2, CLDN7, CA7, PLS1, MUC2, UGT2A3, PDE9A, CALML4, PAX4, ANKS4B, UGT1A10, SLC67A1-AS, TINAG, KRT8, LRRC31, MGAT4B, FZD5, TMEM54, AMN, FXYD3, MARVELD3,
HOXA3, MUC13, BCL2L15, PLA2G10, BTNL3, SLC26A3, MOGAT3, CAPN5, RETNLB, CEACAM7, SMIM31, ANKDD1B, ACSL5, MYO1A, TDP2, ERN2, HOXB8, LINC01843, MVP, SLC51B, ADTRP, B3GALT5, CES3, OTOP2, HOXB4,
CDHR5, LINC02000, SLC35A3, ST14, PIGZ, MUC12, FRYL, PRR5L, NPY4R, BEST2, MS4A12, LGALS3, R3HDML, HOXA2, PRORY, REP15, FOXH1, PTPRH, MIER3, LINC01637, GCNT3, TRABD2A, GALNT12, BMP3, GUCA2A,
DSG2, GLP2R, TJP3, LEFTY1, CPT1A, HNF4A, TMEM236, EFNA2, LINC02023, LRRC75A, ATP10B, TRIM31, GLOD5, PRELID2, LLGL2, ATP8B1, TMIGD1, CCDC68, PAQR5, GBP3, FUCA1, TBX10, SMIM22, ADAMDEC1, SLC39A4,
SH2D7, OMP, NKX2-3, CES2, TMEM253, FENDRR, DGAT1, POLR2H, GNA11, LINC02405, HSD17B11, ENTPD5, LINC01842, TMEM45B, WNK4, MIR3131, HNF4G, CEACAM5, GUCA2B, RBMY2EP, HOXA5, TMEM139, FOXF1, SQOR, SEMA4G,
PRKAB1, TNFRSF11A, LINC02135, CGN, MUC4, HOXB2, CD2AP, DDC, SCIN, TEP1, BPNT1, B3GNT6, ABO, SLC23A3, SULT1B1, VILL, TRIM15, LINC00974, TRPM5, TMEM72, LINC01687, PLCB3, SLC35D2, VSIG10, CA1,
PLEKHG6, TRPM6, ATP2C2, B3GNT7, ZZEF1, CCDC14, SLC9A2, HDAC1, AHCYL2, CEACAM1, TMEM171, NANS, ARHGEF16, TST, JCHAIN, GBA2, CHP2, ENPP3, PDE8A, PARP4, GPR15LG, MUC3A, MOGAT2, PHLPP2, MYB,
TMEM106C, TMEM37, TNFRSF14, ANXA13, EPHA10, SLC67A1, PRR15L, LINC00114, TMEM44, MAOA, KLK15, LGALS9, ENGASE, MLXIP, SGK2, MAB21L2, TGOLN2, TMC4, CANT1, ABHD3, SLC25A24, C3orf85, LINC01752, DNM2, LINC01648,
ANO9, MBOAT1, SLC25A5, TMEM87B, SLC9A3, GSDMB, FCGRT, ZDHHC7, SH2D6, PPARGC1B, MEP1A, NKX3-2, TOX3, SLC26A6, CD164, SLC44A3, FABP2, SCNN1B, SIAE, TMEM238L, VDR, TRIM31-AS1, CLDN15, LINC01475, HECTD3
